# atenolol pharmacodynamics pathway

Organism: Rattus norvegicus
Source: Rat Genome Database Pathway Ontology annotations
Evidence codes: ISO sequence orthology

The pathway of atenolol-target interaction and of the biochemical or physiological responses to drug. The drug is a selective antagonist of beta adrenergic type 1 receptor. Genetic variations can cause differences in the response of the organism to the drug.

Genes annotated directly: ISO from SMPDB (59):
Abcc8, Abcc9, Adrb1, Agtr1a, Atp1a1, Atp1a2, Atp1a3, Atp1a4, Atp1b1, Atp1b2, Atp1b3, Atp1b4, Atp2a2, Cacna1c, Cacna1g, Cacna1h, Cacna2d2, Cacnb1, Calm1, Chrm2, Dlg1, Fxyd2, Hcn4, Itpr1, Kcna5,
Kcnd3, Kcne1, Kcne2, Kcnh2, Kcnip2, Kcnj11, Kcnj2, Kcnj3, Kcnj4, Kcnj5, Kcnj8, Kcnk1, Kcnq1, Mylk, Plcb1, Pln, Prkaca, Prkar1a, Ryr2, Scn5a, Slc8a1, Snta1, Sntb1, Sntb2, Tnnc1,
Tnnc2, Tnni1, Tnni2, Tnni3, Tnnt1, Tnnt2, Tnnt3, Tpm1, Tpm2

Identifier: PW:0002232
Parent terms: is a atenolol drug pathway
